# acrokeratosis verruciformis

Organism: Homo sapiens
Source: Alliance of Genome Resources disease annotations
Evidence codes: IAGP association of genotype and phenotype

A keratosis that has material basis in mutations in the ATP2A2 gene.

Associated genes (1):
- ATP2A2 (ATPase sarcoplasmic/endoplasmic reticulum Ca2+ transporting 2): implicated, IAGP

Identifier: DOID:0050606
Synonyms: acrokeratosis verruciformis of Hopf; AKV; Hopf acrokeratosis verruciformis; Hopf disease
Parent terms: is a autosomal dominant disease; is a keratosis
